HSF2 (heat shock transcription factor 2)
Homo sapiens, ChEA3 tissue library, ovary

Content: genes co-expressed with the factor in samples of this tissue

Co-expressed genes (300):
RPF2, NAE1, CWC27, METAP2, RAD17, LTV1, TSACC, ZW10, TCP1, TMA16, HNRNPDL, RPAP3, SSB, UTP15, ANKRD40, KATNA1, VTA1, HPF1, TBPL1, BMS1, DNAJC8, CCT8, SNW1, PPIL4, ELOVL4,
MAPRE1, ACSL3, H2AZ1, METTL4, ZNF143, PCMT1, TAF5, RNGTT, EIF2S2, CAP2, SCML2, ORC3, NIFK, CBX1, METAP1, SMARCE1, DIMT1, AL022067.1, NOL11, DDX1, MRPS27, FRG1, SET, SAAL1, EXOSC9,
DYNLL1, PEX3, NAA35, TAF1A, PSMC1, PGBD1, DUSP12, RUMY4, HBS1L, SETD9, CCDC138, CCDC112, INTS7, DPM1, FKBP3, GLMN, EIF3J, RWDD1, PSMA1, SUMO2, OBI1, MRPL1, SLC25A14, NSA2, CACYBP,
RTN4IP1, NEDD1, ZNF30, API5, HSPD1, SHLD3, NAP1L1, XPA, ASF1A, ABCE1, USP10, CDK7, RIOX2, KPNA2, SMNDC1, SRP72, HDDC2, SNX24, HAT1, SRSF3, CHD1L, MKRN2, STRAP, EIF2S1, SKA2,
RAN, SH3GL3, SYNCRIP, STAM, TAF9, RAVER2, BBS7, ST13, CDC123, MED1, PSMD1, TMSB15B, B3GLCT, NGDN, PSMB1, FARSB, TMSB15A, CCDC59, AK6, ERCC6L, ATG5, ADNP2, WDR75, AUNIP, UBE2A,
SRR, CWC22, TCEAL8, EIF5, FERMT2, HNRNPF, MNAT1, XRCC4, PFN4, XRCC6, HSP90AB1, HMGB1, NDUFAF4, C4orf46, FBXO5, RAB5A, KPNB1, FUNDC1, UTP18, LBR, CRY1, MFF, COPS3, DDX10, CLDND1,
NSF, CDC27, FBXO30, CDCA2, PPP2CA, CSTF3, HAUS1, USP7, NPM1, STMN1, KGD4, FAR1, POLE2, ECHDC1, OGFOD1, UBE2D3, RAP1GDS1, CCNH, PREP, PPHLN1, SLC35G1, KIF18A, MMADHC, MCM10, MRPL39,
CEBPZ, CCNA2, PBX3, RUMY2, RARS1, METTL23, NANP, TPRKB, SUMO1, PAIP2, MOCS2, CDADC1, IFTAP, CCDC43, CCNC, LRIF1, TBCA, DNAJA2, CSNK2A1, METAP1D, SLF1, TBCE, IPO7, CCT2, OLA1,
TTK, TFG, WDR43, CETN3, HNRNPA1, NHEJ1, RBFOX2, FBP2, CDC7, CFAP20, CDC25A, CDC6, SEPTIN7, VPS35, NUF2, ERCC3, TEX30, TARS1, PIP5K1A, NUP54, CKS1B, METTL18, TSN, TLCD4-RWDD3, PFDN1,
RAD18, FASTKD5, NUDT21, MED31, BORA, COQ3, SNRPF, MELK, CETN4P, SHCBP1, ANXA5, SLC35A1, PPAT, DEPDC1B, LRRC40, IER3IP1, BAG2, PRMT9, GLRX2, DLGAP5, ORMDL1, SLC71A1, PPP6C, RBM18, DDX5,
EXTL2, HNRNPA2B1, RFC3, GTPBP4, MRPS7, NUP58, YES1, THAP1, SUZ12, CKAP5, RAB14, RPL34P6, SNX5, SNX3, SEC63, TBK1, TCEAL9, DENR, RDH14, NCAPG, PLRG1, CCNB1, GNPNAT1, FANCL, ARL8B,
SNAPC1, EEF1E1, HNRNPH2, SH3BGR, SNRPCP3, ASNSD1, GOPC, ARHGAP11A, TIMM17A, PSMD5, ESD, DDX24, POGLUT3, CEP20, MOSPD1, SARNP, NEMP1, SNRNP48, CDC25C, NOP58, WDHD1, TCEAL1, FAM27B, SLC18B1, COPS2
